# Sphingosine (HMDB00252)

Organism: Homo sapiens
Source: Enrichr library HMDB Metabolites
Set type: enzymes and proteins linked to a metabolite
Resource: http://www.hmdb.ca/downloads

Genes (16):
S1PR2, ASAH2, PLPP2, S1PR3, ASAH1, PLPP1, PLPP3, S1PR5, SPHK1, SGPP2, GPR6, ACER2, S1PR1, SPHK2, ACER1, S1PR4
